Organism: Homo sapiens
Source: RegNetwork

Targets (16):
- CDC25A (cell division cycle 25A)
- CDC6 (cell division cycle 6)
- CTLA4 (cytotoxic T-lymphocyte associated protein 4)
- DKK1 (dickkopf Wnt signaling pathway inhibitor 1)
- EWSR1 (EWS RNA binding protein 1)
- FOXP3 (forkhead box P3)
- ID2 (inhibitor of DNA binding 2)
- IFNG (interferon gamma)
- IL10 (interleukin 10)
- IL2RA (interleukin 2 receptor subunit alpha)
- LTA (lymphotoxin alpha)
- MCM7 (minichromosome maintenance complex component 7)
- MMP2 (matrix metallopeptidase 2)
- TCF12 (transcription factor 12)
- TCF3 (transcription factor 3)
- TCF4 (transcription factor 4)

Regulator: MSC (musculin)
